Organism: Rattus norvegicus
Source: miEAA, GO Annotations indirect mature

microRNAs (10):
rno-miR-29a-3p rno-miR-101b-3p rno-miR-203a-3p rno-miR-200a-3p rno-miR-30e-5p rno-miR-29b-3p rno-miR-1-3p rno-miR-145-5p rno-miR-27a-5p rno-miR-150-5p

microRNA set: response to cold (GO:0009409)
